Organism: Canis lupus familiaris
Source: Gene Ontology annotations
Aspect: molecular function
Evidence codes: IBA biological aspect of ancestor; IEA electronic annotation

Genes annotated directly (2):
- TRMT44: enables, IBA; IEA
- ALKBH8: enables, IEA

Further genes annotated to more specific terms (2):
TRMT2A TRMT9B

GO term: tRNA (uridine) methyltransferase activity
Catalysis of the transfer of a methyl group from a donor to a uracil residue in a tRNA molecule.
Identifier: GO:0016300
Synonyms: tRNA (uracil) methyltransferase activity
Parent terms: is a tRNA methyltransferase activity
Child terms with annotated genes: tRNA (uracil(54)-C5)-methyltransferase activity, S-adenosyl methionine-dependent (1); tRNA (5-carboxymethyluridine(34)-5-O)-methyltransferase activity (2); tRNA(Ser) (uridine(44)-2'-O-ribose)-methyltransferase activity (1)
